COR-L311
Homo sapiens, Enrichr library DepMap CRISPR GeneDependency CellLines 2023

Set type: genes whose CRISPR knockout reduces the fitness of a cancer cell line
Resource: https://depmap.org/

Genes (370):
RARS2, MRPS7, RFK, LCE3A, CASC3, TAF6L, FBLIM1, MRPL20, TRIR, CHTF18, SLC25A51, ELAVL1, NDUFB8, HEXIM1, NOA1, TYRO3, MED24, NMNAT1, MICOS10, TAF5L, GOLGA8N, TMEM230, LIN54, NDUFA9, MTF1,
HARS2, FAAP20, GOLGA8M, RFWD3, PCNP, NXT1, COA7, PDSS1, INTS13, CPOX, BLM, H2BC3, COX4I1, MRPS15, DNAJB6, SRD5A3, MRPL18, KRAS, AIFM1, H2BC26, CDK5RAP2, MRPL17, EXOC8, MRPS9, MRPL13,
SPATA31A7, OR6C6, IGF1R, MRM3, SAMD4B, SMARCA4, LIAS, C6orf136, SLC3A2, CXCL2, MTRF1L, PPME1, MRPS17, CAD, NDUFAF7, MRPL51, USF2, SLX9, COX11, SLC4A7, NOS1AP, DNAJA1, BIRC6, AK2, ZMYND8,
NDUFA2, RABIF, RNF123, RICTOR, POU2AF2, AHCYL1, NDUFA13, COIL, UQCRB, OR4C46, PLEKHN1, SEC62, SEPHS2, RNF146, CDC25B, ALAD, ENSA, NDUFB11, NFATC2IP, TBL1XR1, F3, SUCLG1, HOXA6, MRPS18C, DPY19L2,
SUPT20H, HCCS, EARS2, GFM2, CNOT2, NDUFS7, CTDNEP1, PET100, RPUSD3, DSCC1, HEATR5B, STRIP1, DNAJA2, SHLD2, SDHB, ALAS1, MED15, SOBP, MRPL24, ATF1, COA3, DLD, VPS39, COXFA4, SYNCRIP,
PCNX3, OR13F1, MRPL3, PLAC8, RCOR2, POLR2M, FDX1, NDUFB2, TFB1M, CMIP, MBTPS2, ANAPC13, MRPL54, FARS2, PTCD1, NSUN4, PHC1, MRPL50, KRTAP5-1, NSMCE2, MBTD1, TMEM242, GTF2I, NDUFS2, MRPS2,
MYBL2, NDUFB6, UQCR10, TAFAZZIN, COX10, MEMO1, OR2M7, IMMT, MRPL58, TPK1, MED19, SDHAF2, NAMPT, PRRC2A, FAM50A, NCOA4, DLST, KBTBD2, NDUFA10, KBTBD3, SLC25A41, RNF168, MYB, SOX9, MED16,
TWF1, USP21, SUCLA2, MRPS35, WSB2, VPS16, RCC1L, ZRANB2, PHF21A, MRPS27, LARS2, C9orf78, CEP131, NDUFA1, MRPL1, SPIB, MATR3, COX6B1, MRPS26, AARS2, OR7G2, ADRM1, HOATZ, GRSF1, ENPP7,
KCNJ9, MRPS25, ARF6, CCNF, INTS10, GLRX5, IRS2, PPIH, DNAJC13, LIG1, HNRNPD, PCM1, COX5B, TEPSIN, PAN2, CD276, ERAL1, PET117, LRRC37A2, NDUFB5, COX18, MAP1LC3B, ZNF658, PARN, SLC31A1,
FDFT1, MRPS33, WARS2, MRPS18B, OR10C1, CHTF8, MRPL40, H2AC8, CNOT7, STAMBP, NASP, DUXA, MRPL12, C1QTNF4, FPGS, MED23, HIGD2A, UBE2F, NDUFV2, TWNK, OR4D9, FZR1, HSD17B10, FASTKD5, TK1,
CA5A, FOXM1, SMIM29, MT2A, MRPL14, RAB10, TERT, RILP, CEP135, ZFP69, CDK2AP2, ATP5PO, FAM229A, NDUFA6, NDUFC1, MARCKSL1, OR2T2, MTFMT, MRPL19, MRPL28, ARMH3, UBR5, MRPS6, BARD1, NDUFA8,
TMT1A, GNG5, MT1A, MRPL22, MCMBP, PPA2, CPAMD8, MRPL48, UGT2B11, METTL17, CPD, VTI1B, COX6C, TMEM127, PIK3CA, PPP6R3, GOLGA8R, MED7, INTS15, KIF14, MRPS28, GFM1, SIK2, CCR3, SCG5,
YPEL1, METTL23, FRG2C, CYC1, UQCRQ, PRORP, SLC20A1, NDUFS1, HEATR6, MAPKAP1, ABHD17A, TUFM, TRMT10C, UXS1, TRIM43, ATP23, H3-4, CNOT9, MXRA7, POT1, COX14, MON2, MRPL47, RBM38, UBA6,
AP1G1, COA5, UBE2S, E2F3, COQ2, CBX1, POU2F3, OR1E2, SQLE, FURIN, INHBE, SSBP1, CRYGD, BRMS1, MRPL23, CBFB, CDIN1, VCPIP1, NDUFB4, MRPL46, MRPL16, ARMC10, GATB, MRPL9, UMPS,
TRUB2, SLC39A10, LIPT1, PPP6C, GNAQ, ASPM, COA6, ATP5ME, MT1G, TXNRD1, SLC25A5, CEND1, NDUFA5, MRPS30, C1QBP, KCTD9, PDGFRA, PDSS2, SLC2A1, KMT2B
